Organism: Mus musculus
Source: Enrichr library MGI Mammalian Phenotype Level 4 2024
Set type: genes associated with a phenotype
Resource: http://www.informatics.jax.org/

Genes (22):
Whrn, Sec24b, P2rx2, Lhfpl5, Psap, Fgf20, Ptk7, Scrib, Acan, Cys1, Otof, Mctp1, Grxcr1, Nfkb1, Emx2, Pou4f3, Gfi1, Igf1r, Slc12a2, Srrm4, Vangl2, Lmx1a

Gene set: Abnormal Cochlear Inner Hair Cell Morphology MP:0004393
